# translation reinitiation

Organism: Gallus gallus
Source: Gene Ontology annotations
Aspect: biological process
Evidence codes: IBA biological aspect of ancestor; IEA electronic annotation

A gene-specific translational control mechanism where the small ribosomal subunit remains attached to the mRNA following termination of translation, then resumes scanning on the same mRNA molecule and initiates again at a downstream start site. Reinitiation depends on de novo recruitment of the ternary complex that is required to recognize the next AUG codon.

Genes annotated directly (3):
- DENR (density regulated re-initiation and release factor): involved in, IBA
- EIF3A (eukaryotic translation initiation factor 3 subunit A): involved in, IBA
- MCTS1 (MCTS1, re-initiation and release factor): involved in, IBA; IEA

Identifier: GO:0002188
Parent terms: is a cytoplasmic translational initiation
